microRNA set: GAS2L3
Species: Homo sapiens
Database: miEAA, miRTarBase mature

microRNAs (14):
hsa-miR-192-5p hsa-miR-215-5p hsa-miR-29a-3p hsa-miR-29b-3p hsa-miR-29c-3p hsa-miR-3145-3p hsa-miR-3663-3p hsa-miR-374b-3p hsa-miR-4524a-5p hsa-miR-4524b-5p hsa-miR-4680-5p hsa-miR-4690-5p hsa-miR-6165 hsa-miR-6510-5p
